# TEC (tec protein tyrosine kinase)

Organism: Homo sapiens
Source: PTMsigDB
Category: kinase substrate sites curated by PhosphoSitePlus

Substrates and sites (6):
- TEC (tec protein tyrosine kinase): Y206
- BMX (BMX non-receptor tyrosine kinase): Y216
- ITK (IL2 inducible T cell kinase): Y180
- BTK (Bruton tyrosine kinase): Y223
- PTPN18 (protein tyrosine phosphatase non-receptor type 18): Y389; Y303; Y281; Y354
- FGF2 (fibroblast growth factor 2): Y82
